Factor: CERS6 (ceramide synthase 6)
Organism: Homo sapiens
Source: ChIP-Atlas target genes
Method: ChIP-seq peaks within 1 kb of the transcription start site, averaged over public experiments; at most 1,000 genes are listed

Genes ranked by mean peak score (472):
NPAS4 XKR7 IQSEC3 MTRNR2L2 HTR5A CELSR3 CPLX2 L1CAM EPHA10 MTRNR2L8 RANBP3 RAB37 SCRT1 GLRA1 MAPK8IP2 LEMD3 CHGB NTSR2 SLC7A6OS PRMT7 SNAP25 BARHL1 PIK3R3 MMP24 RMND5A
GCFC2 KDM3A OGDHL EVI5 ZCCHC7 CYB5R4 SCGN USP14 CEP295 ODC1 SST SLC12A5 PET117 KAT14 IKZF3 UNC80 HBQ1 NPPB DNAJC11 HDAC4 CDIP1 MFF CMTR2 STMN3 PTPRS
HEMK2 RFC1 ANK1 PTPRN PGBD5 AATF NOC3L LCLAT1 WTAP SOD2 SPHK1 MARCHF4 RRP1B LHFPL5 HSF2BP DTD2 KCNK12 FAAP20 KLF11 SRRM3 SGTA C10orf88 VGF SVOP STK25
PMVK PTP4A2 ACAD9 ANKRD36 SAYSD1 HHIPL1 CCDC85C ARFGAP3 TRIM44 UTP11 DIABLO KATNA1 EPM2A TMEM106B RNF130 CCDC92B GTF3C3 H4C12 DNAJC6 LTV1 HES6 PMS2 AIMP2 SRSF2 PSMA1
PDE3B MFSD11 GOPC SEH1L AGPS CPQ NOP14 HDAC2 GRK4 RBM28 BCL7C CHRNB2 CCNL1 ANKRD36C MPHOSPH10 MCEE RAD50 TINF2 RSPH3 SLC25A21 MED31 C17orf100 PCNA HECTD1 WASHC2C
SRP19 NDUFAF5 MLH3 ESF1 THUMPD3 RANBP2 HPCA ESYT3 HEATR5A SCAMP5 RPL31 TIGD1 EIF4E2 NHLRC1 GRM1 ZNFX1 GRIA2 GPR78 SCAPER RAP2B ABCA3 FANCL WDR36 LAMP1 SCFD1
CHRM4 THUMPD2 RNF227 SNRPB2 EIF2S2 MRPL21 IGHMBP2 ARL6IP1 ZNF337 MTF2 MAPK8 GOLGA8A HES3 PTDSS1 MTERF3 DNAH14 CISD1 RBM18 MRRF MRPL3 TMEM186 PMM2 PIGF CRIPT CERS6
NUCLEOLIN TOMM34 VPS29 RAD9B DHX40 TMX3 REX1BD CCDC102B RNF145 HMGA1 VWC2L PGRMC2 CC2D1A BRME1 ARSG STX16 LACC1 CCDC122 TMA16 ZNF84 ITPRID2 AP3B2 SCRT2 NID1 SHLD2
PSMD3 OPRM1 GLUD1 BAIAP2 RABGGTA ABCC6 MOB4 SPAG4 PAQR7 NPRL2 CYB561D2 PNPT1 NRSN1 GDA TMEM181 TCAIM CETN3 ADGRG6 KIF23 VRK2 ELOVL1 EBPL VPS16 PCED1A ATIC
LDHA SLBP ALG1 PDHB HNF4G FAAH SNF8 ZFYVE27 WDR74 TCERG1 SEZ6L2 MITD1 ASPHD1 LMCD1 RTTN PPM1G KPNB1 FOXO6 MOGAT1 DHDDS ATP5F1E POLE4 TRIM67 BRMS1L GJA10
FAM227B DTWD1 GPR6 NBPF1 NANP ZNF451 GTF3C4 DDX31 SPOP CDC16 C7orf25 SCAF11 EBAG9 ASNSD1 ASDURF THG1L TACO1 SPG11 NCOA7 EFHD1 SAR1B HS3ST2 EFCAB13 H4C11 H1-4
PCNX4 CD164 POLR2J3 MTHFD1 RWDD1 NET1 E2F6 ANO10 ABHD5 SRSF6 L3HYPDH JKAMP PGCKA1 SLC39A3 RBM34 TSLIG3B ENO1 KIAA1586 EIF3F DYNLT2 TASOR GATAD2A ERMARD TMEM230 KANSL3
CDK5RAP1 SLC25A36 EPHX2 EIF4A3 CLTC ANKRD36B RAB18 GPCPD1 GINS3 FTCDNL1 FAM120B ACBD6 KANK1 GID8 GABPB1 DIDO1 CHEK1 XKR9 TM9SF1 SPATA7 SFT2D3 PELI1 LACTB2 PHF3 CCT2
RPL23 NME6 MIPOL1 LUC7L GEMIN2 ZNF644 H1-2 GDAP1 DDX56 CKLF-CMTM1 CKLF AAR2 L2HGDH GZF1 ESYT2 DMAC2L PRKDC PABPN1 MCM4 OSGEP LRP2BP COCH APOA2 APEX1 ANKRD37
RBBP6 MSL2 MRPL53 RSL1D1 KIAA1958 HSDL2-AS1 ZNF280D NCOA5 MPV17L FAM133B ECHDC1 NRL MED23 KDM4C DCAF11 CEP350 AP5S1 YTHDF1 PRMT2 MTHFS MOCS3 DPM1 DHRS4L2 NEK3 DNAJC10
ZNF780B SNRPB PNN NDUFB4 DAD1 RSRC1 RPL22L1 NFKBIA KAT7 CLCN7 ZNG1E ZNG1C CALM2 MZT1 BORA UCKL1 SMIM26 PYURF PIGY HERC3 ADORA2B ZBTB35 SMPDL3A MRS2 AXIN2
ANKAR ZNF133 TPRA1 PKP4 MCM2 CFDP1 HAPSTR1 TBC1D32 PRORP PPP2R3C MYNN MTX2 FUS CCDC83 TMEM70 PM20D2 NSFL1C MRPL17 EIF2B3 EEF1A1 CD302 STEAP1 SNX5 SLC38A1 MGME1
CCNC ATP5MC3 ASPH XRN2 TBC1D19 RBL1 MRPS5 PEDS1-UBE2V1 PEDS1 GNPDA2 TBC1D13 RPL5 TGFBRAP1 TEX14 RAD51C HBS1L CNTRL C5 ZNF274 NSUN5 TUBGCP3 TMEM260 NOL7 LAMTOR5 EPS8
TSEN15 LSM2 LOC100287896 LIPT2 H3C3 DDX1 CTNNB1 COG7 ZNF23 CDCA7 NUDC YAE1 FAM177A1 TEAD3 UQCRC2 H4C15 H4C14 APMAP RPL37A BCL7B SERP1 EIF2A
